Organism: Homo sapiens
Source: Harmonizome dataset GeneRIF Biological Term Annotations
Set type: biological term
Association: gene-biological term associations from literature-supported statements describing functions of genes
Measurement: association by literature curation

Genes (7):
- ACE (angiotensin I converting enzyme)
- NOS3 (nitric oxide synthase 3)
- NR3C1 (nuclear receptor subfamily 3 group C member 1)
- IL4 (interleukin 4)
- GC (GC vitamin D binding protein)
- MTHFR (methylenetetrahydrofolate reductase)
- PON1 (paraoxonase 1)

Set: multivessel
